Organism: Homo sapiens
Source: Enrichr library Rummagene signatures
Set type: gene sets mined from supplementary tables of open-access papers
Resource: https://rummagene.com/

Labelled down (491):
RNF139, NCOA4, CPA4, TDRP, CD74, GOLIM4, TPM3, ZFP36, TAB1, NT5C3A, KCNH4, GTF2IRD2, CEACAM5, ADIPOR1, ETV4, LMAN2, TEAD4, UBE2E3, INO80C, ENTREP1, CEACAM1, CHD6, KLK4, GADD45B, CYP4F2,
ELK3, NKAIN1, SLC39A9, FHDC1, H1-10, IFTAP, LRRC23, ALG10, USPL1, SERPINA12, FGFBP1, HRAS, RPL34, SHISAL2B, MEF2D, MYL12A, SLC16A10, ERICH5, BCL2L1, SAT1, SERPINI1, ZAN, TPT1, CYP4A22, USP6,
LMTK3, LMO4, HBB, TEAD3, CMKLR2, ACTG1, TRIP10, DLK1, COL13A1, PLPPR3, SLC22A6, STAT5A, SLC46A3, BEX3, CYP4A11, IFT54, ITGA9, TH, DNAAF5, LRRC38, DBN1, ATP6V1G1, DUSP9, DUSP5, B2M,
F13A1, ELN, HADH, IL27, TMEM255A, CCER2, PICALM, LMNB1, HEMGN, GH1, CDHR2, GJB1, UBE2Q2, CAMK2B, ARSB, RPL11, FAM131C, SFMBT1, ECE1, RAB11A, CDK18, CREBL2, RPS11, LCE1F, STMN4,
PKN3, MLXIPL, LYPD4, AVPR1B, IBSP, SOX21, CIBAR2, CCDC71L, NOLC1, RPL18, CEACAM7, SBDS, SNX11, PAX4, CNNM4, SMIM24, TRAM1, SNRPC, OFD1, JAGN1, IFI27, CCL3, CCL3L3, STT3B, PROCA1,
FBXO33, TTC38, OCEL1, TRAK2, ING2, KLHL22, TCHH, ZNF169, PGA4, PALM3, PRG4, DOK3, CEP350, KDM6B, POLR1A, NYAP1, USP32, GDPD5, COL16A1, HBD, MARCKS, C1QTNF7, UBL7, UBE2D2, KCNK16,
RASA4B, KIF2A, SH3BP1, HECW2, RNASE10, MAP3K7CL, SPI1, NEFM, NECAP2, EEF1A1, PGA3, LCE1B, ZNF354B, RNF183, YBX1, CSAD, RSU1, EME1, GANAB, KLK1, MROH2A, PSG7, BBS4, TRPS1, CD37,
G0S2, MYL12B, FAM174B, CAVIN2, NXPH1, NLGN2, KALRN, DIO2, KIF19, WDR36, SHD, TMEM37, S100A8, ACVR1, ADNP2, ETV3L, LNPK, EYA2, KPTN, RBM25, PGA5, S100A9, PDE6D, CNN1, YPEL5,
ETNK2, OR2T12, ZNF148, SETD3, CD207, SMTNL1, CSH1, SZRD1, TRPM2, CKLF, RSPH4A, PSG8, MUC2, SAMD15, MARK2, ACTB, SPAAR, TRH, TFDP3, ZFP42, RPGRIP1, PLPP3, TMSB4X, HMGN5, RFX4,
KIAA0753, MBD6, RBM26, RBL1, LY6L, CCDC136, RANBP10, ARHGDIB, IFI27L2, TRPM4, TPT1P8, PTPRA, CCL4, SLC12A5, KCNT2, CDH24, TRIM75, MED29, EFCAB8, WDR20, CA1, RALYL, FTL, BNIP3L, AGXT,
GUCY1A1, CFAP184, BTF3, IFRD2, RGS2, PRPF19, CCL5, CHCHD7, GPM6A, DNAJB2, PHF1, SNX12, OR2T33, CCL3L1, TCEAL3, MDC1, MRGPRE, PPP1R15A, MAF, GRIP1, TRPC1, MS4A10, SERPING1, SBNO2, PAIP1,
BASP1, STC1, EPHB3, RPL23, GFY, NRARP, GAP43, PBXIP1, TCEAL5, STOML2, CCL18, TRAF3IP3, ANO9, CABP2, ZBTB7C, GOLPH3, LGALSL, CEP170B, GMPR, NFKBIA, SPEF1, EHMT2, PTMA, BPIFB4, CSH2,
FARP2, RSPO3, UNCX, SECTM1, BMPER, DPY19L1, PDLIM2, CCDC70, PARVB, ARHGAP25, TTC9C, AGBL2, SH3BGRL, TCHHL1, LARS2, GH2, TBC1D19, TIAL1, FAM76A, KLHDC3, LSM5, KCNK1, MBD2, OR5C1, PSG6,
KDELR1, EIF1, ERI3, H3-3A, RPL14, PDCD6IP, SOX13, IL23A, ODAD2, CXCR4, NBL1, GCAT, GTF2IRD2B, SLC29A2, C1QTNF1, CSHL1, AKAP7, ADAMTSL3, HMBOX1, IFI27L1, CFAP53, LCE1C, CELSR2, PLEKHS1, STING1,
ART5, CRX, CYP4F11, NKX3-2, PSG3, NEDD1, MTMR3, EDEM2, CYP46A1, APOC1, AGTRAP, SPARCL1, PFN1, SLC17A7, STIM1, NTF3, CSK, TMEM50A, MICOS10-NBL1, RSL1D1, ASB2, PODXL, SYP, STPG4, ANXA11,
CYP4F12, KLF6, GIMAP4, SLC26A9, PODXL2, CNOT8, UBXN4, NRGN, VDR, ALB, WNT4, PITHD1, ACRBP, SPRYD3, CCL4L2, CCDC117, HOXB7, BLVRB, TRAPPC1, SRC, PSG4, CEACAM21, TNFRSF1A, FA2H, EEF1A1P5,
OLFM2, CMTM3, NEFH, RIMS1, CITED4, CDK5R2, TLCD4, PSMA1, CTNS, KNOP1, PRPF38B, NECAB2, OR2T8, COX6B2, MICAL3, CTSF, DNAI4, SFRP4, FIS1, NELFE, FAM50A, BNIP1, TFDP1, LUC7L3, SSBP4,
EMX2, OR51D1, ZDHHC4, TMEM125, SRCIN1, DES, PSG9, RAPSN, PBDC1, ALG10B, DOC2B, ASL, MBOAT2, ASAP3, RPS16, CEACAM6, ALAS2, SLC6A13, FOS, NEK7, NOL4, LCE1E, ACER1, ITM2B, CAMK2N1,
CA2, RAC3, RASA4, PROSER3, PC, H3-5, SBK3, OS9, SNCA, LCN8, SULT4A1, PSG1, MXI1, ITCH, ODF4, CD300C, RBPJL, HSDL1, USP5, SDCBP, IMPA1, AMBRA1, NR2E1, JUND, MUL1,
MARCOL, IRF2BP2, CCL4L1, ASNS, ULK3, PLEK, DENND1B, SRGN, GALNT5, MCRS1, ODAD1, SH3TC1, FTH1, KIF12, GTF2A1, TAL1

Gene list: PMC5466984-Table 2.XLSX-LTBI-HC-DOWN-Unnamed 1
Study: PMC5466984
